# Otitis Media With Effusion

Organism: Homo sapiens
Source: Harmonizome dataset DisGeNET Gene-Disease Associations
Set type: disease
Association: gene-disease associations curated from genetic association studies
Measurement: genetic association by data aggregation from genome-wide association and other genetic association studies

Genes (108):
ABCA4, AQP1, AQP10, AQP2, AQP3, AQP5, BCL6, CASP1, CCDC39, CCDC40, CCL11, CCNO, CFAP298, CFAP300, CFTR, CLEC4D, COL2A1, CXCL8, DEFB4A, DEFB4B, DNAAF1, DNAAF11, DNAAF19, DNAAF2, DNAAF3,
DNAAF4, DNAAF5, DNAAF6, DNAH1, DNAH11, DNAH5, DNAI1, DNAI2, DNAJB13, DNAL1, DRC1, DRC2, DRC4, EYA4, FBXO11, FGF3, FLT1, GAS2L2, GATA3, HIF1A, HSPA4, HSPB1, HSPB2, HSPB3, HYDIN,
IFNG, IL10, IL17A, IL1B, IL21, IL22, IL23A, IL4, IL4R, IL5, IL6, KDR, LRRC56, LTA, MBL2, MBP, MCIDAS, MCPH1, MMP2, MMP8, MMP9, MPO, MUC4, MUC5AC, MUC5B,
NLRP3, NME8, NOS3, NT5E, ODAD1, ODAD2, ODAD3, ODAD4, OFD1, PDLIM7, PF4, PRTN3, PYCARD, RPGR, RSPH1, RSPH3, RSPH4A, RSPH9, RUNX2, SMC2, SPAG1, STK36, STS, TBX1, TIMP1,
TLR1, TLR2, TLR4, TLR7, TNF, TYROBP, VEGFA, ZMYND10

Link: https://www.disgenet.org/browser/0/1/0/C0029883
